nuclear pore transmembrane ring (GO:0070762)
Homo sapiens, miEAA, GO Annotations indirect mature

microRNAs (5):
- hsa-miR-181b-5p
- hsa-miR-421
- hsa-miR-222-3p
- hsa-miR-7-5p
- hsa-miR-125b-5p
